Organism: Homo sapiens
Source: Enrichr library Rummagene kinases
Set type: gene sets mined from supplementary tables of open-access papers
Resource: https://rummagene.com/

Genes (13):
- ADAMTS1 (ADAM metallopeptidase with thrombospondin type 1 motif 1)
- ETS1 (ETS proto-oncogene 1, transcription factor)
- FOS (Fos proto-oncogene, AP-1 transcription factor subunit)
- HBEGF (heparin binding EGF like growth factor)
- LONRF3 (LON peptidase N-terminal domain and ring finger 3)
- NUCLEOLIN (nucleolin multifunctional protein)
- PPRC1 (PPARG related coactivator 1)
- PTPN12 (protein tyrosine phosphatase non-receptor type 12)
- SLC2A14 (solute carrier family 2 member 14)
- SLC2A3 (solute carrier family 2 member 3)
- SPRY1 (sprouty RTK signaling antagonist 1)
- UTP25 (UTP25 small subunit processome component)
- VDAC2 (voltage dependent anion channel 2)

Set: PMC10363146-41598 2023 38681 MOESM1 ESM.pdf-1-RIOK1 RIOK1
Study: PMC10363146
